# LI7

Organism: Homo sapiens
Source: Harmonizome dataset CCLE Cell Line Gene CNV Profiles
Set type: cell line
Association: gene-cell line associations by copy number variation of gene across cell lines
Measurement: copy number variation by microarray

A immortal human liver-derived cell line cell that has the characteristics: Human hepatoma cell line. This cell line was established from nude mouse xenograft tumor (Dr. Hirohashi., National Cancer Center, Tokyo) by Tanno, H. (Tohoku Univ., 1st Surg). AFP producing.TKG0368 (Deposited from Tohoku Univ.). (Cell Line Ontology, CLO_0050854)

High copy number (224):
PPFIA1, CTTN, SHANK2, NOX5, ANO1, MRGPRF, SHLD2P3, CCND1, TENM2, SLC15A5, NCOR2, BOD1, ATP5MK, MIR1307, TAF5, PDCD11, FLJ16171, MIR4634, MSX2, NSG2, C5orf47, CPEB4, DRD1, SFXN1, CPLX2,
HRH2, CLRN3, PTPRE, ARL10, CLTB, KIAA1191, HIGD2A, NOP16, FAF2, RNF44, KRTAP4-8, KRTAP4-7, RXYLT1, SIMC1, MIR3664, CDHR2, SHANK2-AS1, FGF4, FGF3, IL1RAP, LOC643201, CCDC158, LOC100507387, SHROOM3, GPRIN1,
SORD, FAM153B, DCDC2, GSTA2, LHFPL3, LTO1, FGF19, SLC27A5, ZBTB45, ZNF132, CENPBD2P, ZNF324, ZNF446, ZNF324B, TRIM28, CHMP2A, UBE2M, SRGAP1, MZF1, LOC100131691, EFL1P1, FADD, TPCN2, MIR548K, LY75,
LY75-CD302, TCTN2, HLA-DQA1, SYTL5, MYEOV, TMCO5A, LINC00965, CSNK1A1P1, KIR3DL1, LOC145845, KATNBL1, MIR4510, GJD2, DPH6-DT, EMC7, PGBD4, MEIS2, AVEN, PPWD1, CHRM5, CENPK, NOP10, NUTM1, LPCAT4, EMC4,
SLC12A6, RGS7BP, TMCO5B, MIR3942, KGD4, SREK1, ANP32AP1, CDIN1, ZNF770, AQR, ACTC1, SREK1IP1, GREM1, LINC02915, CENPH, CCNB1, SLC30A5, LOC100303749, MACROD2, PIK3R1, RNF180, TRAPPC13, TRIM23, GOLGA8B, SHISAL2B,
HTR1A, NTS, JMJD7, JMJD7-PLA2G4B, PLA2G4B, CCDC125, TAF9, RAD17, GOLGA6L7, CDK7, TSLIG3B, RASGRP1, LINC02694, SPRED1, LOC100506990, E2F7, SGTB, NSMCE3, ADAMTS6, EHD4, DIMT1, LOC100289656, SCG5, MRPL42P5, ATP2B1-AS1,
PDCD6IPP2, CWC27, MIR4310, MAPKBP1, LRRC70, RPUSD2, WHAMMP2, KNSTRN, PLA2G4D, PLA2G4E, ALX1, DISP2, PHGR1, ITPKA, NLN, GPR176, CSRP2, ZDHHC17, CD180, CCDC59, KDELR1, SYNGR4, RLIG1, CCDC9B, ANKRD63,
ERBIN, SRP14, LTK, EIF2AK4, TYRO3, RASSF9, FMN1, KIF2A, ZC3H11D, POC1B-GALNT4, GALNT4, IVD, ATP2B1, BAHD1, CHST14, IPO11, MIR626, MGA, SPTBN5, FAM66B, TMTC3, CEP290, MARVELD2, TSPAN19, MIR627,
LRRIQ1, KITLG, MBLAC2, POLR3G, LYSMD3, TMEM87A, BBS10, OSBPL8, RTF1, MIR3660, MIR617, ENTREP2, ARRDC3-AS1, ARRDC3, NTN5, CA11, DBP, RPL18, SPHK2, SPACA4, SACK1E, METTL25, TJP1, FUT2BP

Low copy number (177):
OR51A4, OR51L1, FHDC1, OR52J3, NPRL3, AOPEP, NDST4, OR51A7, OR52A5, PABPC4L, HBB, NUP93, OR51F2, OR52A1, MMP26, OR51T1, HBBP1, OR51V1, HBD, HBE1, OR51S1, OR51G2, OR51G1, ADGRL2, OR52E2,
OR52R1, FAM47A, TRIM2, DUX4L7, GSTA5, TIGAR, FGF23, DYRK4, RAD51AP1, FERRY3, GALNT8, NDUFA9, PTPRJ, ARFIP1, HBG1, HBG2, FGF6, NAV1, CPS1-IT1, CPS1, KCNA6, AKAP3, TMX3, CELF2-AS2, CDC40,
NTNG1, TMEM47, TMEM63C, CNTNAP3, MRO, CCDC102B, PDE4B, GNG12-AS1, WLS, ECHDC3, LINC01630, CNTN4-AS2, TMEM44-AS1, TRNT1, PDXDC1, MAPK4, METTL24, WASF1, GALNT2, CELF2, SLC38A1, LIPI, PKP4, COBLL1, GXYLT1,
NOMO1, USP6NL, TMEM41A, KCNIP4-IT1, GATAD2A, TMEM44, CRBN, NPIPA1, CRACR2A, TSPYL6, IL5RA, STAG1, GLIS1, ROR2, MRGPRX1, ACYP2, DOK6, MAP3K13, CARD19, TPH2, PDPR, MEX3C, OSBPL10, LIPH, BCAT1,
ME2, TMEM178B, ANKMY1, CDH10, ELAC1, LINC01270, TPSG1, NPAS3, TM9SF2, MIR548Q, KCNG2, INSYN2B, HOXB7, SMAD4, MIR548F4, CACNA1H, HOXB6, HOXB-AS3, HOXB8, EEF1DP3, KRT16P2, FOCAD, HOXB1, HOXB3, MIR10A,
HOXB5, HOXB4, HOXB2, UNC5C, BICD1, PRAC2, PRAC1, HOXB13, MIR3185, MIR196A1, HOXB9, GLIDR, MIR1203, SNX11, CBX1, NFE2L1, FLJ40194, PHOSPHO1, CALCOCO2, GIP, ATP5MC1, UBE2Z, SNF8, COPZ2, CDK5RAP3,
MIR152, TMPRSS11E, DDT, TTLL6, IGF2BP1, PNPO, PRR15L, SP2, GNGT2, ABI3, MBD5, DOCK2, TBKBP1, KPNB1, TBX21, LINC00273, SP6, SCRN2, LRRC46, MRPL10, MRPL45P2, CCND2, NPEPPS, B4GALNT2, HERC2,
SNORD92, SNORD53
